Compound: PD226977
Species: Homo sapiens
Database: Probes & Drugs

Targets (11):
- AGTR1 (angiotensin II receptor type 1): biochemical pActivity 4.93
- BLA(TEM-2): cellular pActivity 5.26
- FFP: biochemical pActivity 4.05
- FTL (ferritin light chain): biochemical pActivity 4.95
- HSP90AA1 (heat shock protein 90 alpha family class A member 1): biochemical pActivity 5.46
- MITF (melanocyte inducing transcription factor): cellular pActivity 4.97
- PAX8 (paired box 8): cellular pActivity 4.98
- PF3D7_1443900: biochemical pActivity 5.25
- RORC (RAR related orphan receptor C): biochemical pActivity 5.1
- TGR: biochemical pActivity 5.2
- TLR9 (toll like receptor 9): cellular pActivity 5.08
